microRNA set: regulation of circadian sleep/wake cycle (GO:0042749)
Species: Homo sapiens
Database: miEAA, GO Annotations indirect mature

microRNAs (1):
- hsa-miR-335-5p
